Organism: Candida parapsilosis CDC317
Source: Gene Ontology annotations
Aspect: biological process
Evidence codes: IEA electronic annotation

Genes annotated directly (2):
- CPAR2_100410 (uncharacterized protein): acts upstream of or within, IEA
- CPAR2_602790 (uncharacterized protein): acts upstream of or within, IEA

GO term: protein insertion into ER membrane
The process that results in incorporation of a protein into an endoplasmic reticulum (ER) membrane. It depends on specific topogenic sequences of amino acids that ensure that a protein acquires the proper orientation during its insertion into the ER membrane.
Identifier: GO:0045048
Synonyms: integral ER membrane protein localization; integral ER membrane protein positioning; localization of protein in ER membrane; positioning of protein in ER membrane; protein insertion into endoplasmic reticulum membrane; protein-endoplasmic reticulum insertion
Parent terms: is a protein insertion into membrane; part of endoplasmic reticulum organization; part of protein localization to organelle
